Organism: Homo sapiens
Source: CellMarker 2.0
Tissue: Undefined
Condition: normal

Marker genes (9):
- ACTA2 (actin alpha 2, smooth muscle): experiment (PMID 35119359)
- alpha-SMA: experiment (PMID 17433115, 29654633)
- DES (desmin): experiment (PMID 35119359)
- FN1 (fibronectin 1): experiment (PMID 35119359)
- PALLD (palladin, cytoskeletal associated protein): experiment (PMID 35119359)
- PDGFRA (platelet derived growth factor receptor alpha): experiment (PMID 31209336)
- TIMP1 (TIMP metallopeptidase inhibitor 1): experiment (PMID 35119359)
- VIM (vimentin): experiment (PMID 35119359)
- WT1 (WT1 transcription factor): experiment (PMID 31209336)

Cell type: Myofibroblast, Undefined
Cell Ontology: CL:0000186
Papers: Proteinase-activated receptor 4 stimulation-induced epithelial-mesenchymal transition in alveolar epithelial cells. Respiratory research 2007 (PMID 17433115) | Molecular changes during TGFbeta-mediated lung fibroblast-myofibroblast differentiation: implication for glucocorticoid resistance. Physiological reports 2018 (PMID 29654633) | A cellular census of human lungs identifies novel cell states in health and in asthma. Nature medicine 2019 (PMID 31209336) | Novel insights from a multiomics dissection of the Hayflick limit. eLife 2022 (PMID 35119359)
